# [acyl-carrier-protein] S-acetyltransferase activity

Organism: Xenopus tropicalis
Source: Gene Ontology annotations
Aspect: molecular function
Evidence codes: IEA electronic annotation

Catalysis of the reaction: acetyl-CoA + [acyl-carrier protein] = CoA + acetyl-[acyl-carrier protein].

Genes annotated directly (1):
- fasn (fatty acid synthase): enables, IEA

Identifier: GO:0004313
Synonyms: [acyl-carrier protein] S-acetyltransferase activity; ACP S-acetyltransferase activity
Parent terms: is a S-acetyltransferase activity
